Disease: familial cold autoinflammatory syndrome 1
Species: Homo sapiens
Database: GenCC gene-disease validity submissions
Identifier: MONDO:0007349

Genes (1):
- NLRP3 (NLR family pyrin domain containing 3): strong (autosomal dominant, G2P) PMID:11687797 PMID:20861596
